Phenotype: decreased histone H3-K9 dimethylation at protein coding gene during vegetative growth
Species: Schizosaccharomyces pombe
Database: PomBase single-locus phenotype annotations
Description: A cellular process phenotype observed in the vegetative growth phase of the life cycle in which dimethylation of lysine at position 9 of histone H3 in regions containing protein-coding genes occurs to a lower extent than normal.
Identifier: FYPO:0006269
Synonyms: decreased histone H3 K9 dimethylation at protein coding gene during vegetative growth; decreased histone H3-K9 dimethylation at protein-coding gene during vegetative growth; decreased histone H3K9me2 at protein coding gene during vegetative growth; decreased histone lysine H3 K9 dimethylation at protein coding gene during vegetative growth; reduced histone H3-K9 dimethylation at protein coding gene during vegetative growth
Parent terms: is a decreased histone H3-K9 dimethylation during vegetative growth

Genes whose perturbation gives this phenotype (6):
- ago1 (argonaute): ago1-D580A (amino_acid_mutation, Not assayed or wild type, Chromatin immunoprecipitation experiment) PMID:24493644; ago1delta (deletion, Chromatin immunoprecipitation experiment) PMID:24493644
- clr4 (histone lysine H3-K9 methyltransferase (Suv39) Clr4): clr4delta (deletion, Chromatin immunoprecipitation experiment) PMID:24493644
- dcr1 (dicer): dcr1delta (deletion, Chromatin immunoprecipitation experiment) PMID:24493644; dcr1-D937A (amino_acid_mutation, Not assayed or wild type, Chromatin immunoprecipitation experiment) PMID:24493644
- mmi1 (YTH family RNA-binding protein Mmi1): mmi1delta (deletion, Chromatin immunoprecipitation experiment) PMID:24493644
- rdp1 (RNA-directed RNA polymerase (RDRC) Rdp1): rdp1delta (deletion, Chromatin immunoprecipitation experiment) PMID:24493644
- red1 (protein Red1): red1delta (deletion, Chromatin immunoprecipitation experiment) PMID:24493644
